Organism: Xenopus laevis
Source: Gene Ontology annotations
Aspect: cellular component
Evidence codes: ISS sequence or structural similarity

Genes annotated directly (2):
- ddx4.L (DEAD-box helicase 4 L homeolog): located in, ISS
- tdrd5.L (tudor domain containing 5 L homeolog): located in, ISS

GO term: pi-body
A P granule that contains the PIWIL2-TDRD1 module, a set of proteins that act in the primary piRNA pathway. The pi-body corresponds to the cementing material between mitochondria found in gonocytes.
Identifier: GO:0071546
Synonyms: intermitochondrial cement
Parent terms: is a P granule
